# Fuchs' heterochromic cyclitis

Organism: Homo sapiens
Source: DisGeNET, all sources
Class: Disease or Syndrome

Score below 0.1, mostly text-mined (12):
CD28, ETS1, FUS, CXCL8, IL10, MMP9, CCL2, TNF, TNFAIP3, VEGFA, RTCA, MIR146A

UMLS: C0016782
